coelomocyte
Homo sapiens, Harmonizome dataset TISSUES Text-mining Tissue Protein Expression Evidence Scores

1: Corpuscles (usually amoebocytes) in the coelomic or pseudocoelomic fluids of invertebrates. 2:(Annelida) amoebocytes and elaeocytes. 3: (Echinodermata) The spindle-shaped cells, phagocytes, and crystal cells. 4: (Nematoda) The mesenchymatous cells in the body cavity. (BRENDA Tissue and Enzyme Source Ontology, BTO_0002856)

Set type: tissue
Association: protein-tissue associations from automated text-mining of biomedical literature
Measurement: association by text-mining

Genes (153):
PKHD1L1, DEFB123, COTL1, BPI, VIPAS39, LRRC4C, VPS33A, SLC6A16, FSCN2, MOCS1, MCOLN1, SLC6A9, SYNE3, TMTC1, LYZ, TNF, SLC6A5, FSCN1, PSME4, HSPA8, SLC6A18, ADAMTS7, IL6, ADSL, SLC6A17,
IL1B, SLC6A12, FSCN3, SBF2, SLC6A13, LY96, VPS33B, C3, HSPA4, GLDN, ALB, LMBRD1, SLC6A14, HAUS3, CLEC4G, TLR4, SLC6A20, TLR2, GLRA2, MTMR2, SLC6A15, SPAG7, SPAG11A, MYL12A, KLHL27,
SPAG11B, KIF1A, PITX1, OGA, SLC6A11, CALU, ARHGAP32, LBP, SLC6A8, RAB2A, CAT, CALR, TOLLIP, PLCL1, SHD, SLC6A19, ACP3, NOTO, FCN3, SOD2, SPG7, FCN2, CCL2, MIR31, SLURP1,
CXCL8, HM13, EPS15, GNA15, CP, GNA11, CRP, RBSN, ITGAL, NPC2, F3, NAGA, HDAC11, ARHGAP1, SLC6A6, SLC6A3, CA8, PPP6C, IGHV4-39, MT2A, FTL, PPP5C, PPP3CC, PPP2CB, FTH1,
IL1A, SIX2, SPAM1, PPEF1, CSTB, HSD17B1, PPP1CB, AIF1, S100A12, GSR, PPP3CB, ITGB8, ITGB6, GSTA3, GSTA2, GSTA4, MGAT4C, PPP1CC, GSTA1, PPP1R14A, FXYD1, NDRG1, PPP3CA, ITGB7, MYLK,
CLDN11, DDX19B, SERPINB2, ADCYAP1, THRSP, PPP4C, NEB, PPP1CA, TLR6, AZU1, MYO5A, CARS1, NDUFAB1, TIE1, TG, TP63, ITGB4, FGFR4, SFTPD, MAEA, GAL, CTSA, LTF, KLKB1, S100A8,
TLR1, HAND2, FLNA
